Organism: Aspergillus nidulans FGSC A4
Source: Gene Ontology annotations
Aspect: biological process
Evidence codes: IBA biological aspect of ancestor; IEA electronic annotation

Genes annotated directly (6):
- ANIA_10942 (WD40 repeat domain-containing protein): involved in, IEA
- ANIA_01306 (gelsolin family protein): involved in, IBA
- cap1: involved in, IBA; IEA
- cap2 (F-actin-capping protein subunit beta): involved in, IBA; IEA
- ANIA_00837 (putative gelsolin repeat protein): involved in, IBA
- ANIA_07289 (twinfilin): involved in, IBA

GO term: barbed-end actin filament capping
The binding of a protein or protein complex to the barbed (or plus) end of an actin filament, thus preventing the addition, exchange or removal of further actin subunits.
Identifier: GO:0051016
Synonyms: barbed-end actin capping activity; barbed-end F-actin capping activity; plus-end actin filament capping activity; plus-end F-actin capping activity
Parent terms: is a actin filament capping
